# positive regulation of microtubule depolymerization

Organism: Gallus gallus
Source: Gene Ontology annotations
Aspect: biological process
Evidence codes: IEA electronic annotation

Any process that activates or increases the frequency, rate or extent of microtubule depolymerization.

Genes annotated directly (2):
- SPAST (spastin): involved in, IEA
- STMN2 (stathmin 2): involved in, IEA

Identifier: GO:0031117
Synonyms: microtubule destabilization; positive regulation of microtubule disassembly; up regulation of microtubule depolymerization; up-regulation of microtubule depolymerization; upregulation of microtubule depolymerization
Parent terms: is a positive regulation of microtubule polymerization or depolymerization; is a regulation of microtubule depolymerization; is a positive regulation of protein depolymerization; is a positive regulation of supramolecular fiber organization
Regulates: positively regulates microtubule depolymerization
